Alzheimer's disease 4
Xenopus tropicalis, Alliance of Genome Resources disease annotations

An Alzheimer's disease that has material basis in a mutation in the presenilin-2 gene (PSEN2) on chromosome 1q42.

Identifier: DOID:0110040
Synonyms: AD4; Alzheimer's disease 4, early onset; Alzheimer's disease type 4; Alzheimer disease 4; Alzheimer disease, familial, 4; Alzheimer disease, familial4
Parent terms: is a autosomal dominant disease; is a Alzheimer's disease
Evidence codes: IEA electronic annotation

Associated genes (2):
- app (amyloid beta precursor protein): implicated via orthology, IEA based on APP (Hsa)
- psen2 (presenilin 2): implicated via orthology, IEA based on PSEN2 (Hsa)
